Organism: Candida dubliniensis CD36
Source: Gene Ontology annotations
Aspect: biological process
Evidence codes: IEA electronic annotation

Genes annotated directly (3):
- CST20 (mitogen-activated protein kinase kinase kinase kinase): acts upstream of or within, IEA
- CSC25 (Ras family guanine nucleotide exchange factor): acts upstream of or within, IEA
- RAS1 (Ras family GTPase): acts upstream of or within, IEA

GO term: positive regulation of pheromone response MAPK cascade
Any process that activates or increases the frequency, rate or extent of a pheromone response MAPK cascade.
Identifier: GO:0062038
Parent terms: is a positive regulation of MAPK cascade; is a regulation of pheromone response MAPK cascade
Regulates: positively regulates pheromone response MAPK cascade
